hsa-miR-193b-3p
Homo sapiens, ENCORI (starBase), predicted sites supported by Argonaute CLIP-seq

Targets (1281):
PDXK KRT80 KDM2A RAB21 CNBP TIMP2 PLAU CCDC149 AKTIP HOXD11 KIAA1586 TRAP1 SLMAP TMEM181 EBF1 SYVN1 SCD DPYSL2 SREBF2 ZCCHC2 POFUT1 PIK3R1 GDF11 CTNNB1 ATF5
STARD7 CRK DDX17 HINT3 BAHCC1 PCBD1 HYOU1 TGOLN2 TRIB2 PDAP1 ATRX SEC31A MAX ZBTB44 NCLN HNRNPA3 BOD1 POGK STX6 STEAP2 KIDINS220 CHTF8 CAMK2A FARSA RAB3B
LGR4 ALKBH5 SEC22C NPHP3 ZNF248 CTDSPL GGA2 CCSER2 EMC10 SNRPN CX3CL1 GRB7 C6orf132 ATP1B3 C12orf76 APP CASC3 GNAO1 TSC2 ZNF618 PDGFA PEDS1 TRPC4AP ATG14 PRNP
MMP15 C5orf22 NOTCH1 KLHL28 CDCA5 ATXN2 NFATC2IP JADE2 SEC61A1 FBXW2 LRP6 PURB AC012254.2 LARP4B MAFG TICRR P4HTM TESK1 LPAR3 POLR2D DDAH1 CTC1 FBXO21 ZBTB5 HELZ
FOXN2 ATP5F1C SIK3 DDX6 TP53INP1 LRRC59 ITGB8 DYRK2 ITPRIPL2 PLEKHB2 USP34 ZNF652 TXNDC5 HADHB PALLD RAB29 PYGB GNAI3 ORAI1 AC244197.3 TANC2 POMK CSNK1G1 ZNF561 ZBTB4
FAM219B PCGF6 NRIP1 SAPCD2 TUSC2 EFR3A SEPTIN8 IER3IP1 IBA57 LTAP1 MORF4L1 MSL1 ZNF322 BRPF1 SPOPL DAZAP2 CYB5B DYNC1LI2 AUTS2 ARL6IP5 PTBP3 KCTD21 CCPG1 TMED9 PREPL
RBM33 RC3H2 RPL17-C18orf32 TRAFD1 XPR1 PPM1F PFKFB3 UBE2N TMEM170B AC011511.4 FOSL2 C21orf91 ONECUT2 MSANTD2 LMBRD2 LIFR KDSR BRD3 LSM5 PXDN ERRFI1 TRAK2 CRIM1 MPZL1 ZFYVE26
TLCD3A RUMY1 LPAR1 SOX7 ZBTB40 ANK2 SNX5 RTF1 OSBPL1A TJP1 PHLPP2 SERF2 GABRB2 CCDC6 TSTD2 LARS2 NAP1L1 IMPA2 SLC2A1 SZRD1 CCNC S1PR2 KPNB1 AGO2 SLC30A7
JAM3 LRP5 RAB22A VPS13B STARD4 MAP3K1 PDIA6 PAPOLA COLGALT1 MAP3K4 PRKCE ARHGAP18 SAP30BP IRF2BPL SLC11A2 PWWP3A ZNF592 EXTL2 SH3PXD2A SIN3B KMT2E ENPP4 RAB35 SCAMP1 CLCN5
GJC1 DYRK1A CALU TOP1 XKR8 EMG1 UBR4 SMC5 SNRNP25 TGFBI SLF2 CENPM SCAMP4 ISG20L2 RSF1 RRM2 RTL6 GNL3L PIP5K1A APOA2 DIS3 C6orf89 SLC1A2 PIAS2 SLC5A1
CHML ARF1 SEMA5A CACNA1E LYRM2 BCAR1 PAM C4BPB DST CHD1L PRKDC ZBTB34 ARMCX2 SPRYD3 HADH EXOSC8 NCS1 HYCC2 SPECC1L KIAA1191 NFATC3 MAP7D3 PRR14L PPP3CA ARFGAP2
PSRC1 YAP1 UGGT1 CDC42EP4 TYMS MBNL2 SERPINB5 MCFD2 TET2 CNN2 PPP3R1 NUP50 WDFY1 VPS53 EPS15 DMRTA2 NR2C2 ABI2 CADPS CDC42EP2 NUMB VGLL3 PITPNA P2RY11 RNF146
GNB1 KMT2A RASSF1 ACOX1 FRMD8 APH1A SFT2D2 TAB3 SIRT7 DDB1 SLC26A2 EIF2AK4 JMY RAVER1 SRSF1 TRAPPC3 TMEM43 ATP5PB INO80D MEX3D PITPNB WDR59 NOC2L FHDC1 UBR3
ZNF445 TPD52 TSPYL2 MAPK8 SERTAD2 RPS6KB2 PPM1A ATXN1 ARID3B IGF2 EFCAB14 ANKRD52 UBL4A DMXL2 SLC7A5 AHNAK2 CBFB AC069544.1 ABCA2 KITLG MMP16 IP6K2 DGKQ ACTN4 YY1AP1
EEIG1 NUDT4 TRMT2A GNAS MMP14 KIF3A ETV1 CCNY OTUD4 AP2M1 SLC46A3 PES1 IDS ADAP2 KDM7A NOTCH2 GSE1 SUGP2 STARD3 WWP2 KLK4 SLC16A6 SLC38A2 MAP3K20 SUDS3
PITPNM2 PDPR PTPRJ KRAS MPHOSPH8 REST DENND11 DCUN1D4 CSDE1 PTPN11 MAP1B FEN1 RGS2 HMGCR ZHX2 CNNM4 SRSF2 C2CD2 FASN EDEM1 ERMP1 ITPR1 RPLP0 PPP1R3B AP1B1
MDH2 RAB11FIP5 FAXDC2 SOCS6 PTEN ZNF91 DRAM1 UQCR11 EEIG2 HDAC2 SC5D PLXNA1 FAM168B FKBP9 CNN3 RAB4A POLR1F PTTG1IP SLC20A2 TNFAIP3 NMD3 SPOP JARID2 MAPK10 DCAF5
CAMK2N2 SCP2 MYCBP DSC2 KIF1B SOX12 AC004223.3 ZNF710 CDK6 MTFR1 EIF4G2 TAF6 Z83844.2 PANK3 SPRY4 BCR ACHE LNX2 WNT5A ADPGK ELMO2 ZNF181 LONRF1 PHLDA2 RBFOX1
NCOA3 ST3GAL2 CIB1 SESN2 CENPF TAOK1 LAMP2 CBX6 NSD1 ARHGEF18 PAFAH2 NF1 HS6ST2 ARNT SUPT4H1 CCDC50 DCAF8 ABHD17C USP13 KIF1C MYLK PTPRF KBTBD8 PITX2 SLC18B1
COL1A2 CRIP2 MKLN1 TBC1D2B DHX40 PPTC7 ELAVL1 ADCY9 PORCN SLC31A1 BLTP3B ZSCAN32 TLN1 FZD4 H2AZ2 ERC1 PMAIP1 MAZ CRY2 SLC2A4RG SAMD8 PMEPA1 APLN MIER3 VAV3
DERPC SS18L1 WDR37 MTF1 CTDSPL2 STRADB TSPAN13 FAM171B PPIL2 VKORC1L1 NEDD4L CKMT1B CSTF1 GATAD2A AC132217.2 TCOF1 NRSN2 RAB6B PDXP ZFAND3 GOSR2 HACE1 TIAL1 TTN STMN1
RACK1 APPL1 JMJD1C PNISR HMGB3 C5orf15 GXYLT1 ATP6V1B2 RPIA PEF1 MBTPS2 SRSF3 GBE1 RIC8A PSMD11 ESR1 ALG2 GOLGA7 MYL9 MECP2 MARK3 CNR1 BLTP3A NOL9 MAN1A2
TEK ARHGEF9 GLS GARNL3 TMEM41B ARID4B CECR2 ADCY1 ALDH1B1 NUMA1 LRATD1 TEX261 BAZ2A BHLHE41 GCH1 PLS1 ERN1 FHIP2B DENND4C NUS1 TNFSF9 SLC7A6 PAIP2 LIMK1 AP000944.5
SEPTIN3 HACD2 ARHGAP35 CHCHD10 ITSN1 USP37 SLC5A3 GPC1 ARPC5 PRKACB CLCN6 SLC38A7 SHOC2 CHEK1 ATP13A3 SENP5 ZNF512B CELF1 ABCC3 ZNF740 SORT1 RAB39B BCL2L11 FUBP1 UBN2
NDUFV1 ZNF346 POLR3D PSME3 ASXL1 CERK FAT1 CRKL CERS6 EIF2AK2 CLCN3 IFNAR2 PSME4 ESYT2 UBXN8 ARPP19 MAGEA2 MMGT1 IGFBP5 HP1BP3 FXR1 CSTPP1 TTC38 WNT7B PCGF3
FZD3 STK4 MNT ZFX DCAF7 RNMT ETNK1 RAPGEF5 SQSTM1 AK3 ADARB1 UFL1 TVP23B RREB1 CHST3 ARNT2 UBE2F-SCLY USP31 PTPN21 RNF138 SPRTN SLC35B4 GPC4 BTG2 SH3PXD2B
MAGED2 RPS6KA3 CNOT2 UBE2G1 EAF1 PLXNA2 MARF1 ZKSCAN2 ANXA5 ZNF398 ARHGEF12 BOP1 ASL NBPF10 PTBP1 SH3BP4 ANKRD10 NKTR ERCC3 STK38 NNAT HNRNPUL2 SOS2 SFT2D3 BCL6
GRB10 CDK17 NADK MBD3 SKA2 UBFD1 TMEM109 RPL15 B3GNT5 ZNF714 PPP6R1 NEDD9 HSBP1 SULF2 SLC1A1 EDNRA TPP1 INPPL1 IGF2BP1 KCTD7 YWHAZ ZZZ3 RAB8A DNAJB9 ZNF672
UBXN7 FLVCR1 SUPT16H PSMF1 MEX3C PEX13 SFRP1 BMPR2 MAP3K3 TRIM62 NOL4L RBM5 NAALADL2 DENND5B DNAJA1 NXT2 EXTL3 GPATCH2L MRPL42 NUDT21 SNAPC1 PTK2 ZMYM2 WBP1L GRHL2
RBFOX2 COPS3 ADAMTS1 KANSL3 CEP250 SBK1 FLRT3 TBC1D5 RCC2 SLC25A36 BAK1 S100PBP SFXN5 CREBRF P2RX5 CUL4B SGSM2 TBC1D20 AREL1 TNFRSF21 ADGRL2 CDC50B BNIP3L IMPACT ARL6IP4
FSTL1 POLDIP3 ATXN7 RER1 MBD6 CAPRIN1 PLPP6 AHCYL1 PNRC2 AGPAT5 TMPPE KIRREL1 PLAG1 PI15 TSR1 DNAJB1 SLC7A11 SERINC1 C18orf32 GHITM ZNF219 MCL1 GRK2 CTNS RDH10
CCND1 PRXL2C ALDH6A1 FRS2 PHF20L1 FAF2 JAK1 ABL2 NT5E HIP1 LAMC1 SEPHS1 BICD2 RAP1GAP2 KLHL3 IL24 NCEH1 PKN2 OSMR ZBTB39 PDE3A FOXO3 LIPA TNFRSF12A KANK2
AIMP2 MRRF FLT1 KCTD3 RHOF NLGN1 GAS1 ENG CCDC124 TNPO1 ACTR2 WIPI2 RHOT2 FAM199X SNX1 DPYSL3 ANKRD13A PEX11B DGCR2 AK5 DDX5 HPRT1 B4GALT5 KIF13B PCDH9
CIAO1 CLIP1 SPTLC2 SYNRG CCNT2 PADI2 HACD3 KLHL18 ARPC4 DYNLL2 RETREG2 CBX1 LSM14B TSC1 CDH13 CMIP SPIN1 SCLY KBTBD7 TBL1X TET3 TMEM131 NSG2 SYN1 STOM
SDCBP PRKAA2 MAP3K9 GLO1 DPY19L1 CALM1 HIC2 AHNAK MOCOS SYF2 ZSWIM8 CLASP2 LIN28B GDI2 RRBP1 ELK1 NHERF1 TRIM14 TMEM245 CDH5 PWWP2A MVB12B WDR5 TNFRSF1B KLHL42
LIMCH1 CCNQ TSPAN14 UBP1 C9orf40 ETV5 NKAPD1 NOVA1 TCF7L2 TNRC6A NMNAT2 OTULIN RPS21 NAT9 SDC1 SND1 ASAH1 RACGAP1 PRSS12 AP002990.1 TWF1 CELSR2 RGS1 SH3BP5 TRAF6
ZNF644 ELOVL2 C1orf159 CLOCK ACTR1A HEMK1 G3BP1 HSPA13 UNG ESYT1 PRKD3 GNA12 VAT1L MTA2 SEMA4B SPATA7 PHF6 KIT PRTG PLSCR4 WNK1 NSUN4 ARSD EI24 RETREG3
SMARCA1 OAS2 FN1 SPN TMX3 AC004687.2 PDE4D NCOA5 PPIF TGFBR1 ADGRG1 CCDC47 LUC7L3 ZFHX3 STX16 NSD2 ITGB1 TNFRSF10B ZBED4 ZCCHC14 SLC29A1 PLAUR TGM2 APOB SRSF6
S100A4 TLCD5 ERLIN2 NUP58 IKBIP GID8 DUSP7 MGAT4A TNFRSF10D DSTN RFC2 MYO5A CAPRIN2 MFN2 KIAA0319L ATRN CEND1 ZDHHC7 PPM1H CCNDBP1 TXLNA MAGEA2B GATAD2B PDGFRB GNG12
TIA1 ANAPC11 ACSS3 ARB2A FIGNL2 PEG10 YWHAG DCP2 AFF4 AKAP6 SLC7A1 KLHL2 CCM2 PPP2R1B CTSB BLOC1S5-TXNDC5 NUP210 SLC35D2 ENGASE EEF2 ETS1 ZNF304 TUB DNAJC16 DHRS3
SMAD5 RARG AJUBA LASP1 NAV3 IRF1 FHIP2A WSB2 BLCAP SIAH1 USP32 TMEM268 EPHA4 ATF7IP LYSMD4 SMC1A MAP2K3 CCDC97 TMEM33 CLDND1 WDFY2 PAQR6 EIF4B ZNF365 PARD6B
EVA1C AMOT CCNL2 TACC1 TEX2 COX11 LY6E LRRC8A BCL2L13 SS18 ACSF3 PPP2R5C KDM5A NECAP2 OMG CUEDC1 ATP11B RPS6KA1 SLC45A3 TIMM13 ALB CXCL8 AGPAT3 METAP2 CXCL2
GPATCH8 TGFBR3 SPOCK2 MAU2 TANGO2 E2F3 CADM2 PHACTR2 PM20D2 GARS1 DHCR24 SYT1 TSKU LNPEP PRMT2 RCOR1 USP46 ATP2B4 LPCAT1 MARCKSL1 DDX21 LIMA1 UBAP1 AQP4 CDC50A
TUBD1 BZW2 TNRC6B PDIK1L HEG1 SLC38A1 NFIB RRAS2 IDH2 GPD1L SMG6 PLXNC1 MED21 RPN1 TMEM68 RNF19A KLHL15 SNX6 UNC119B MYCN GBA2 LPP DDX23 PDPN VAT1
SIGMAR1 DICER1 EML4 MON1B WDR6 BARX2 ERBIN GALNT2 BANF1 SYNM ZNF562 HDAC3 TBCEL ZFC3H1 EEF2K LPGAT1 HOXB8 TCF4 MLLT3 TTPAL ATP6V0E2 VPS39 EARS2 LEF1 BCL10
RBMS1 TMED10 NAP1L5 SMPD1 ARHGAP32 COG2 SFN MDM2 KCNJ9 LRRC1 NUFIP2 HS6ST3 MRPL43 ATRAID EN2 MCM2 CSRNP1 ARHGAP1 KCTD5 MFN1 AMMECR1L C1QBP SAMD4B TIPARP SON
CYP51A1 RNF215 MMRN1 GIT1 CCDC85C CAP1 DCTN5 SHMT2 ADO RNF185 SHROOM3 HUS1 CCDC28A KCNJ11 RPRD1A INO80 SELENON SEL1L AAK1 ICE2 TMEM164 N4BP2L2 BCL9 SLC6A17 RIPK2
TMEM39A PPARA CDC14B DNAJC24 PEAK1 ARID1A CCND2 SEMA6A RRP1B SOX5 WDR82 SAAL1 TBL1XR1 LONRF2 ABCE1 RAPH1 MLEC CNOT6 DTD2 TIMCC RHOH ZMAT3 COPS7A SETD7 ARF3
UNKL GFPT1 TRAM2 FUNDC2 CLSTN1 RFLNB VAMP8 RNH1 CDC42SE2 TENT5A UBE2Q2 BCL7C MTCH2 CTIF WASHC4 MBTD1 NET1 ZBTB10 MTMR3 DUS4L-BCAP29 SRGAP2 FGD1 CDK18 FBLN1 LONP2
RORA RPGR CD34 TMEM63A RHOU GNS EDF1 BRWD3 DCTN4 CHD2 DOCK5 KCTD2 PTGFRN CYP26B1 SF3B1 MFSD8 GOLPH3 MUL1 SNURF FOXK2 MYT1L PLEKHA7 ALDH2 NAA30 TSC22D3
SLC30A1 RUSC1 RAPGEF2 NF2 PPA2 LMBR1 EMC6 PLA2G4F TMEM158 TMF1 IGF1R SNX19 GART EEF1G COPZ1 HNRNPU ROBO1 ANTXR1 OPCML APC TMTC1 RFFL ELL2 SNX30 AC124312.1
YIPF3 FGFR1 AKAP11 MAML1 PBX1 FAM234B
